Transcription factor: NFXL1 (nuclear transcription factor, X-box binding like 1)
Species: Homo sapiens
Database: ChEA3 tissue library, prostate
Content: genes co-expressed with the factor in samples of this tissue

Co-expressed genes (300):
SELENOI, GUF1, GNPDA2, SPAST, UBE2K, PDS5A, RCHY1, AP1AR, SMARCAD1, PANK3, LCORL, ZNF148, APPL1, MIER3, SLC30A9, LARP1B, PI4K2B, DHX15, ZBTB41, GMCL1, AGGF1, ACTR8, ETNK1, SLAIN2, MATR3,
ELMOD2, FCHO2, TAPT1, TMEM170B, AASDH, LMBRD2, C5orf24, MTX3, SPCS3, ZDHHC23, ZBTB11, ZNF92, MRPS30, TRIM23, SEPSECS, SNX4, ZNF24, ZNF654, MOB1B, RBM12, CSNK1G3, ZNF800, NUP54, RAPGEF6, ARL5A,
METTL14, RAB28, TRMT10A, PALS2, BLTP3B, IBTK, SP3, ABCA11P, GCFC2, REST, ZUP1, UBA5, RWDD4, FAR1, DYNC1LI1, ETAA1, NEK4, DCAF17, MFSD8, ARL6, TOP2B, GFPT1, KLHL23, FKTN, ANAPC1,
RBAK, CGGBP1, RPAP3, ZHX1, ZNF107, TRAPPC13, FOXN2, SLC25A40, YTHDC2, G3BP2, ZSCAN23, CHIC1, ZFYVE16, FAM169A, ACBD5, PGGT1B, KIAA1143, ATP11B, TBC1D19, SLC25A46, USO1, PREPL, CCDC110, KLHL8, JADE3,
LIN7C, LARP4, USP46, UBXN2B, CUL5, DCUN1D1, GPBP1, TMEM33, ZNF664, ALG10B, GABPA, PRRC1, KIF2A, NAF1, PDCD2, PPAT, LIN54, BBS7, SMAD5, RBM27, SUZ12, PRKAA1, GSTCD, ZNF138, TENT2,
NSUN3, ZDHHC2, UCHL5, ARMC8, DNAJB14, ZDHHC21, RMP64, DCP2, AGPAT5, RIOX2, UTP15, GRSF1, ZNF678, ATPSCKMT, NEK7, CDC40, USP37, SCYL2, LMBR1, RIMOC1, RAB33B, NUFIP2, USP45, RMND5A, VPS37A,
IREB2, HEATR1, ZBTB26, N4BP2, SLC30A6, ZNF607, LYPLA1, AHCTF1, TRAPPC11, TTC33, ANKRD28, IQCB1, GXYLT1, ZNF770, CEP97, BAG4, KRR1, DCUN1D4, CCSAP, U2SURP, ZNF721, G3BP1, ZNF146, FAM76B, SCARB2,
CNOT6, LYSMD3, CAND1, ABHD10, EXOC8, PPP3R1, ZNF260, IPO11, TGS1, DUS4L, ZNF749, NCBP1, MTIF2, THAP5, TCAIM, NLN, ZNF595, ATP6V1A, NAA35, NAA50, PHF6, SMIM15, KIAA1586, GTF3C3, WDR36,
SINHCAF, HSPA9, USP13, BTBD1, FYTTD1, TIGD2, PURB, FAM185A, PAQR3, FBXL4, ZFP28, ZNF443, OSBPL8, CD2AP, XPO1, CAAP1, CRNKL1, FRS2, ZBTB6, CPSF6, HOOK1, FAM199X, BPNT2, ENOPH1, UHMK1,
RLIM, RB1CC1, ZNF518B, VPS54, CARNMT1, GFM1, DHX29, PPP1CB, ARFGEF1, ZNF582, SP4, SMARCA5, AC069282.6, SETD7, CHM, CSTF3, USP38, STAG1, MTFR1, ZNF41, PPP4R3B, CDC73, TSNAX, ZNF736, ASTE1,
DCTN4, TDRP, RHOT1, NUDT21, MATCAP2, ADNP, DNAJC13, ZSCAN12, ATE1, ZNF229, PAPOLA, DIMT1, LGALSL, MOB4, SHLD3, ZFP62, C2CD5, RBM12B, LBR, ERCC8, SEC24A, PRMT9, POLR2B, TOM1L1, FZD3,
ZNF112, OSTCP1, MYNN, RBPJ, EXOSC3, ATG3, CYP51A1, NDUFS1, STRN, SLC35F5, VEZT, ANKRA2, UBA3, BROX, SEC24B, VRK2, THUMPD3, BCLAF1, SNX13, CAPN7, GSK3B, CAPRIN1, ZNF12, ZNF93, PTAR1
